NHLRC2 (Homo sapiens): relations recorded in MSigDB transcription factor motif sets

NHLRC2 has its expression controlled by CBFA2T2; CBFA2T3; E2F1; PAX4; REPIN1; RUNX1; TFDP1; UBP1.